sterol desaturase activity
Rattus norvegicus, Gene Ontology annotations

Catalysis of the introduction of a double bond into a sterol molecule.

Identifier: GO:0070704
Parent terms: is a oxidoreductase activity, acting on paired donors, with oxidation of a pair of donors resulting in the reduction of molecular oxygen to two molecules of water
Child terms with annotated genes: C-5 sterol desaturase activity (1); delta7-sterol 5(6)-desaturase activity (1)
Aspect: molecular function
Evidence codes: IEA electronic annotation; ISO sequence orthology

Genes annotated directly (1):
- Sc5d (sterol-C5-desaturase): enables, IEA; ISO
